Transcription factor: ARID3A (AT-rich interaction domain 3A)
Species: Homo sapiens
Database: ChEA3 tissue library, innate immunity
Content: genes co-expressed with the factor in samples of this tissue

Co-expressed genes (300):
SCYL3, UBXN6, ZNF688, AC004386.4, SLC13A5, PLAG1, RP11-93O17.2, RIT1, EEF1A1P31, RAD54L2, RP11-324H7.1, AC006509.7, SPATA17, RP5-928E24.4, ARID5B, NAALADL2, SIX3, RP11-229P13.2, SLC4A1, AC109486.1, CPEB1, DCD, SLC24A2, CDH19, HNRNPA1P54,
FGF8, NMD3, RP11-24B13.2, SHH, MAB21L3, PCDHB1, ARHGEF26, CTD-2062F14.2, EYA1, RP11-354K4.1, CCNI2, SHISA2, CHST12, HEPACAM, RPS3AP46, PLD5, ERBB3, SHOX, OR9Q1, RP11-38O23.4, U2AF1L4, SLC30A7, CNDP1, NEUROD1, PGBD4,
MYLK3, SKINT1L, COL8A1, GEMIN6, FANCD2, AC009060.1, EXPH5, SRGAP1, KAT7, CLDN11, PIGR, GDPGP1, SLC3A1, SPP2, AC008565.1, Z97634.3, ZNF26, MARVELD3, ZNF546, LYRM1, MARCKSL1P2, RP11-628J14.1, L2HGDH, CYP3A5, RBM22P2,
DPP6, SAG, GSTO2, GJD2, RP11-113I24.1, WDR43, REXO1L1P, ZBTB25, FAM107A, CRPPA, INO80C, MIX23, ANKS1B, AC017081.1, AC017081.3, TMEM212, MARVELD2, SENP5, ZNF280B, MIA2, SLC9A4, PKP2, CA5A, KB-1980E6.2, ANK3,
AC073065.3, AC156455.2, CCBE1, PGM5P2, RPS6KA5, KCNB1, RP11-350O14.18, GUSBP3, MROH7, RP11-358L22.2, TRIML2, GRAMD4P3, MGAT4C, MTND1P23, TRIM72, SLC60A2P1, MS4A2, HERC2P8, GOLGA6L22, COMP, FRK, CDIN1, SPINK9, ZNF285, RP5-994D16.11,
HERC2P5, CHST6, ZNHIT1, NPFFR1, ETFBKMT, UBE2D4, RIC8B, CEP41, PPM1K, LIPH, SLC4A5, TIPE1, H4C15, TOGARAM2, ADAM32, HOXB13, H2BC26, ZC3H8, RP11-629F19.1, ATAD3C, GCNT3, RP11-503N18.5, ABCC9, BTBD9, LETM1,
GSDMB, SH2D3A, RHD, SCN2B, KLRD1, NEK5, PCDHA5, FAM221A, KLHL30, HTN1, KCNE4, GOLGA6L2, CIBAR1P2, POLR1C, FBXL18, SCRG1, PRRT2, TRIM41, MC2R, WFDC1, MGA, PDZD7, PLA2R1, DIP2C-AS1, RNF152,
PPIAL4G, GPLD1, RP11-325O24.5, TBC1D8B, CCDC122, CFAP69, CFAP74, MECOM, CTD-2521M24.4, CCDC170, OSBPL6, FAM228B, GANC, FZD5, ANXA8L1, HLA-V, RASEF, ASB3, POTEC, AP4S1, ZDHHC14, AKR1B15, ZNF835, CDC27P1, SULT1B1,
MTHFD2P1, FFAR2, WDPCP, NPIPB4, RP11-814E24.1, ALG14, SLC26A4, METTL8, HNRNPL, KSR2, CYP2C9, RP11-484L7.1, COL28A1, MINAR2, COG8, MOGAT3, EIF5A2, ZBTB8B, C2CD3, TMPRSS4, METTL21A, DEPDC4, SLX4IP, FAM241A, MCF2L2,
AC004813.1, AP1S3, TMEM144, LMOD3, GYG2P1, RP11-307A17.2, ZC3H11D, TRIM73, C15orf40, SHISA9, IRAK1BP1, VSIG10, FBXO15, CCDC169, ADAMTSL3, CMB9-22P13.1, C4orf36, HNRNPA1P40, SCLY, AL023875.1, RP11-290O12.1, ZNF268, RP11-192H23.4, KDELR1, ZSWIM1,
TCF21, OR8I1P, RP11-154D6.2, HAS2, AFG2A, RNF215, PDE10A, ANKRD30B, WTIP, ZNF462, GOLGA6L6, CLN5, PDZD8, FEM1A, CFAP92, RP11-749H20.3, ZNF70, RPSAP48, PKD1L2, SLC25A45, PCSK5, PRSS27, EMP2, TTLL5, AC008914.1,
RP11-578F21.4, TRIM59, GNRHR2, PLPP2, RP11-492I2.1, AP002962.1, NANOG, CT45A8, AGO2, RP11-439M15.1, ZNF333, USP8, SACK1F, FAM124A, ONECUT3, NOPCHAP1, AC008132.13, CLDN4, AC073333.1, GLIPR1L2, ZNF527, TFAP4, KIAA1328, HSD17B2, RP11-56L13.4
